# Rps28

Organism: Mus musculus
Source: miEAA, NPInter mature

microRNAs (4):
mmu-miR-361-5p, mmu-miR-1951, mmu-miR-376c-3p, mmu-miR-376b-3p
